Hypertension_Adrenal gland_GSE1674
Homo sapiens, Harmonizome dataset GEO Signatures of Differentially Expressed Genes for Diseases

Study: GSE1674
Link: http://www.ncbi.nlm.nih.gov/geo/query/acc.cgi?acc=GSE1674
Set type: disease perturbation
Association: gene-disease associations by differential expression of gene following disease perturbation
Measurement: gene expression by microarray

Increased expression (300):
BNIP3L, ZNF703, ARIH1, CLK1, CLCN3, MPDU1, GTPBP2, GNB1, RBM3, BIN1, THUMPD1, PRKD3, RAB5A, TXNDC16, ASAH1, ZNF207, POLR1A, SEC61G, ANKFY1, CETN3, CALML4, GDPD3, ABCB1, COPZ2, GLO1,
RHOQ, PHB1, RAB9A, STBD1, PHF12, SELENOK, CFAP107, RAD23B, RALY, TMCO1, FKBP7, RMND5A, RHOU, RNF8, DNAJB2, TXN, ACE2, NFE2L2, SIN3A, GOLPH3, PTCD3, MAP3K3, MAX, HOXB5, YWHAQ,
SPATA13, NOP53, EIF2A, RUNX2, EGLN2, TAGLN, SPTSSA, SLBP, GAS1, LYRM2, MRPL48, RPS7, SLC12A4, CPSF2, ALDH2, PCYT2, KCTD20, RPS11, FAM50A, NXF1, HEPH, MEF2C, CD47, DCN, TEK,
NLK, NAB1, CAPRIN2, SIAH2, TPD52, TMEM185A, CAPG, CD55, BPGM, TXN2, PLPP3, MOGS, PSMB6, BZW1, DAGLB, IGFBP6, RAB18, CSTF2, CSRP1, IST1, ITGB1, EIF1AX, DGUOK, RETREG2, CYP2E1,
CPXM2, RPL7, LBR, TSNAX, CEBPB, HFE, ATP6V0E1, MFN1, TMTC2, SRSF11, SLC25A25, GART, GSPT2, RPL7A, CSDE1, EMG1, RPP21, CPSF3, TAF9, SNRPA1, CKAP5, SHROOM3, SLC30A9, HSP90AB1, WDR43,
GNA14, OR4C3, MBD1, DCAF13, PCBP2, PIM1, TNPO2, MECP2, LRP1, ATAD2B, CCT4, ATP1B3, ANKRD13C, ABL1, TLN1, GHITM, HPRT1, ZFAND5, EEA1, NDRG1, LYSMD2, KLF4, IGF2R, HSPE1, BTG1,
PRDX2, HES1, LRRC58, SLC66A2, FLII, SNX14, PSMA1, MRTO4, STAG2, BAG3, HAX1, TCF4, FANCG, MRPL41, YBX1, LMO7, DMRT1, PDCD6, SF3B5, TNFRSF11B, CP, IBTK, GM2A, ERMP1, UBE2G1,
ARPC3, VPS4A, DNAJB6, RASA3, PNRC1, UBE2E1, TRIM59, SLC25A36, NPC1, HSCB, IVNS1ABP, CREBBP, PTTG1IP, TERF2, MRPL24, PSMB9, CHMP5, UBQLN1, EEIG1, RGS2, CINP, FCER1G, ERRFI1, TOR1B, AMOT,
BTG2, CLN8, F11R, TNPO3, RREB1, XDH, PIGF, TSPO, ERH, ACTR6, RAMAC, MRPL54, GPC3, MEF2D, ZNF644, DCUN1D5, CDK8, POLR1H, GADD45B, SBF2, TXNDC17, NCKAP1, SLC23A1, RERE, TCF12,
LSM3, LITAF, XRN1, RNASE4, CITED2, NRDC, SUSD6, TK2, MTM1, PI4K2A, KLHL9, RAD21, NRIP1, POLR2J, FAM32A, TBCA, PER1, FBXO45, RBP1, DCAF12, HSPA4, DAB2, SIPA1L2, TMED7, NOP10,
UGDH, MRPL45, RPL10A, HNRNPH2, UBL3, CCNG2, CEBPD, TSPAN12, TRIO, TMEM165, SVIL, NFKBIA, IPO11, NAGK, HLA-DRA, PAIP2, MED10, OAZ2, PROX1, SMAD1, UBXN6, YTHDF1, TMEM123, MARCHF6, KDM5B,
NSMCE1, LIAS, JTB, CIRBP, TRAF3, RAB28, MSH3, TNFSF12, OGN, IL18, ZNFX1, MIA2, AMMECR1L, RAD50, RTRAF, SYF2, POLR2D, CAPZA1, HARS1, ANXA4, SLC4A2, LTAP1, MAIP1, LCLAT1, GNL3

Decreased expression (300):
PRDX1 SEPTIN9 RFK LMO2 TMED10 IL10RB YIPF4 MICOS10 H6PD DDA1 CXXC1 ERAL1 ZNF467 IFT88 PEX5 HIF1A SIGMAR1 CSNK2A1 SYNJ2BP SPG21 ATP13A3 MTOR ADSS2 COL5A1 BRAP
ATRAID SLC39A4 ELAVL1 DDX19B SERPINH1 FUT8 C1QB BCAP31 RNPEPL1 TRAFD1 FBXO9 GJA5 GSTM5 PGAM1 CMTM8 PRKD1 CAMLG PEX7 UROS PSME2 MRPS24 PPP6R3 HSPD1 GBP4 USF1
BCL6B SWI5 AKAP1 NDUFA7 ABHD14A XPNPEP1 PLXND1 CHMP4C METTL17 SMC6 SAMD4B GFER CD22 APLN SAMD10 PC ADCYAP1 BCAT2 ATP6V1D EPHB6 DHRS3 PDCL3 GLTP FKBPL TFAP2A
CR1L TPP1 ELOA ANXA5 TSPAN7 NMT1 HGS TUFM CNOT12 CYB5B RASGRP2 GSTP1 ATP6V0C PEPD CNTN3 TMEM208 ALDH9A1 ATP13A2 EXOSC5 TSSC4 ABLIM1 RRP9 MERTK PDIA6 KLK3
STOM MRPS18A TIAM2 ANXA6 TMC6 CEL PRKAB1 LAMTOR2 BBLN HTT BLTP2 GNAO1 EIF2D LSM4 GOLGA7 MBD2 PHKA2 ACR PCYOX1 MCAM ENG BBS9 SLC1A1 AK2 DDX51
PSMC6 ABCB9 SLC35B1 RP9 IRF7 GALM CHIC1 ITGAM TP53INP1 SRI STK25 ZMYND8 MED12 JAGN1 MAPK12 NFXL1 MRPS12 ANGPTL4 EVX2 MED24 EDF1 SOX2 MRPS5 FGFR3 CHRNB2
PFDN5 PAFAH1B1 PHKB WT1 MAPT HMOX2 CASQ2 SEMA4F HTRA2 LGALS3BP ROMO1 UTS2R MRPS2 VPS52 MMUT POLDIP2 HOXC8 C16orf89 PCBD2 TMEM37 SLC6A8 SLC38A4 ZFP36L2 RPS6KC1 ASGR1
MTX2 BIRC6 SMARCB1 GNAQ HSPBP1 CDK5 KCNJ1 GTF2F1 RNF14 LRP6 RALB HLA-DRB5 MECOM AARS1 CDC20 BTRC CDCA3 TCEA1 TMEM134 LALBA SLC25A15 SGIP1 NUCB1 CDIPT DNAJC19
HTR5A FZD3 PTAFR GPAT4 EPN2 TYSND1 WIPI2 GJD2 NEK6 C9orf72 PSMB7 FBXW4 LYPLA1 H2AZ2 TLR7 LAPTM5 ARF3 PROP1 MAPK6 HIC1 BCKDK CSTF1 VPS26C FUT4 DHRSX
DHPS MRPS26 CTSD USP5 CDK2 METTL9 SAC3D1 COX6B2 STARD7 ATF3 CLCN1 SETD6 LRPPRC KLF9 HDAC6 RAMP2 COA3 LEMD1 ST7-AS2 SELPLG OR13J1 SLC66A3 CD93 DIPK1B ZNF385A
HBEGF PTCD2 DHX32 WNK1 MINPP1 TXNIP CST3 PSMA7 MAP2K3 MRPS25 ATP5MF STRA6 MGST1 TIMELESS CHMP7 ITGAX EFL1 TFPT ELOF1 DNAJC15 C1QC SLC25A19 TRIP6 ST6GALNAC2 EEF1AKMT1
CD19 PLA2G2C LPCAT3 TNFRSF1B SEZ6 GRK2 CTNND1 GFM1 RASAL3 EMC8 PTOV1 IFIT3 PSEN2 SNX5 COL7A1 TMEM121B TAMM41 CXCL12 MRPL4 SOX13 PRKCSH MVP PDPK1 SIDT2 HIF3A
